Organism: Mus musculus
Source: miEAA, miRWalk GO mature

microRNAs (13):
mmu-let-7b-5p mmu-miR-149-5p mmu-miR-15a-5p mmu-miR-223-3p mmu-miR-24-3p mmu-miR-26a-5p mmu-miR-340-5p mmu-miR-34b-5p mmu-miR-362-5p mmu-miR-501-3p mmu-miR-758-3p mmu-miR-7b-5p mmu-miR-9-5p

microRNA set: GO0016595 glutamate binding
